Organism: Homo sapiens
Source: DSigDB
Evidence: approved drug, PubChem bioassay activity

Targets (15):
- ALB (albumin): Kd 2.45471 uM
- CXCL8 (C-X-C motif chemokine ligand 8): IC50 0.008 uM
- CYP1A2 (cytochrome P450 family 1 subfamily A member 2)
- CYP2C19 (cytochrome P450 family 2 subfamily C member 19)
- CYP2C9 (cytochrome P450 family 2 subfamily C member 9)
- CYP2D6 (cytochrome P450 family 2 subfamily D member 6 (gene/pseudogene))
- CYP3A4 (cytochrome P450 family 3 subfamily A member 4)
- PTGS1 (prostaglandin-endoperoxide synthase 1): IC50 0.012 uM; IC50 0.013 uM; IC50 0.015 uM; IC50 0.03 uM
- PTGS2 (prostaglandin-endoperoxide synthase 2): IC50 0.005 uM; IC50 0.01 uM; IC50 0.02 uM; IC50 0.026 uM
- UGT1A10 (UDP glucuronosyltransferase family 1 member A10): Ki 28.0 uM
- UGT1A4 (UDP glucuronosyltransferase family 1 member A4): Km 12.0 uM
- UGT1A6 (UDP glucuronosyltransferase family 1 member A6): Ki 23.0 uM
- UGT1A7 (UDP glucuronosyltransferase family 1 member A7): Ki 19.0 uM
- UGT1A9 (UDP glucuronosyltransferase family 1 member A9): Ki 11.0 uM; Km 16.0 uM
- UGT2B7 (UDP glucuronosyltransferase family 2 member B7): Km 13.0 uM

Compound: diclofenac
